Transcription factor: RNASEH2A (ribonuclease H2 subunit A)
Species: Homo sapiens
Database: TransmiR v3, ChIP-seq

Level 1: binding at a predicted promoter (3):
hsa-mir-10396a hsa-mir-12136 hsa-mir-3648-2
